# POU2F1 (POU class 2 homeobox 1)

Organism: Homo sapiens
Source: ChEA3 tissue library, skin
Content: genes co-expressed with the factor in samples of this tissue

Co-expressed genes (299):
INPP5F CHD7 MYSM1 ADGRV1 RBM12B SOX5 RP11-313J2.1 MDN1 MTAP TUBB8P1 ADAM22 DPY19L3 UBR5 RP11-236F9.2 PARP8 PHACTR2P1 FP325317.1 ZNF462 BIRC6 SYTL5 N4BP2 RP11-460N11.2 RP11-381O7.3 COL19A1 CPSF6
JMJD1C RP11-574E24.3 AL121578.5 CHD6 AQP7P1 OGT ZNF355P PPP1R9A BNIP3P4 CHRM3 DMRTA1 H2AP WDR27 ZNF121 RP11-467M13.3 ACP6 PHF14 OR5AW1P AC012512.1 PCDHA11 SLC5A3 NBPF5P ACVR2B AC124312.1 SORCS1
ZNF678 ALK RYR2 RP11-697E23.1 RP11-601H16.1 DOCK4 AL121578.7 SLC26A2 FAR2P2 BTAF1 DCAF16 RP11-275A14.1 MYH13 AC000374.1 UHRF2 RP11-42L13.3 PPFIBP1 THADA OR10D3 SNX18P3 ZNF589 FREM2 AP000769.1 DDX17 PES1P1
PRKDC LRP8 CREBZF PCDHA8 PCDHA3 RBM15 SMG1P5 OR8G2P GOLGA2P11 E2F6P3 MMP16 LIG3 RBM12 MYH4 RP11-378I6.3 CTD-2269E23.3 KMT2A CELF1 SUCLA2P2 NR2C2 OR51B2 MED12L LRP6 STRBP SMG1
PMPCAP1 WI2-88277B6.1 RP11-419C19.1 LRATD2 GRAMD1B AC073091.2 RP11-299H22.3 AC098826.5 OR8G1 SPICE1 RPP40P1 MEOX2 DUXAP9 FUBP1 RP13-492C18.2 TBC1D4 DIDO1 RP13-146A14.1 SRSF1P1 EIF3FP1 EYA4 OR51I1 RP11-124L9.2 RP11-344E13.1 HPN
RP11-378I6.2 AQP7P2 ATXN3L RP11-335E8.1 KDM5B SALL4P1 TMEM178B ZBTB37 OR51B3P FOXR2 ZMYM2 UBR4 AQP7 GS1-600G8.4 BX004987.1 DENND11 KNTC1 OR8G3 RP11-454P7.1 ZMYND8 HEATR1 ERVW-1 TNRC6A COL9A3 PHF3
ELMO1 IGF2BP1 RP4-789D17.4 RPL32P14 MOSMO RBM39 SHROOM4 POLR2J2 MYH1 BMS1P22 TPTE WASH5P OR8D1 DCP2 JARID2 AC104389.31 ANKRD30A NF1 AC009310.1 ATF7IP CCDC144BP RP11-15J10.8 TFAP2B ZFPM2 ZNF43
NKTR OR8B2 COA1 SLC25A24P1 OR8B10P NFE2L3 MATR3 NSUN5P1 ZNF107 SUCLG2P4 SLITRK5 OR52D1 BRWD1 ZNF551 TIGD1 PCDHA10 OR8X1P KDM4C SMG1P3 OR8B4 CTD-2269E23.2 RP11-702C7.1 LRBA AACSP1 ERBB3
URB1 FNBP4 AKAP8P1 MED15P1 HMGCR OR51B8P RP11-488L18.4 OR51Q1 OR51M1 OR8D2 OR8B6P SPRY4 RP11-419C19.3 CCDC14 ATR OR13H1 PDCD11 PCDHA2 GABRQ NBEA PHB1P13 STAG3 SH3TC2 ACTBL2 SMG1P1
BAGE2 ZNF207 ACACA RP11-746P2.6 OR51B6 GRIA2 FAM184A TET1 AC002075.3 DHX15 ZNF519 PDPR DMTF1 PSIP1 MDM4 USP34 AGMO PCDHA7 NUFIP2 OR8B8 PDZD9 EPB41 KDM6A RP11-293G6__B.8 BTBD3
VPS13C SLC16A6P1 UBN2 BOD1L1 RP11-1023L17.1 OR8B9P MSI2 CECR2 AHCTF1 NF1P6 RP11-848G14.5 IGKV1OR-3 RP11-536C10.10 OR51I2 CHD1 ANKRD18A KMT2C WDR33 OR8C1P ITGB3 FZD3 RFX7 CEMIP2 OR3D1P SRGAP2
FAM241A NOTCH2NLA ADAMTS20 RP11-498E11.2 TAS2R3 POTEI U2SURP ITGA1 POTEE PCDHAC1 SFPQ PNISR NSD1 TICRR MORC4 DIAPH2 KNOP1 ZNF780B GAMTP2 TMEM161B DNHD1 NR6A1 ICE1 ZNF75BP
